# COG5-CDG

Organism: Homo sapiens
Source: Orphanet rare diseases and associated genes

COG5-CDG is an extremely rare form of CDG syndrome characterized clinically in the single reported case to date by moderate mental retardation with slow and inarticulate speech, truncal ataxia, and mild hypotonia.

Associated genes (1):
- COG5 (component of oligomeric golgi complex 5): disease-causing germline mutation(s), PMID:20301507

Identifier: ORPHA:263487
Parent terms: is a Defect in conserved oligomeric Golgi complex; is a Congenital disorder of glycosylation with neurological involvement; is a Rare syndromic intellectual disability without multiple congenital anomalies/dysmorphic syndrome
